Organism: Mus musculus
Source: miEAA, GO Annotations indirect mature

microRNAs (13):
- mmu-miR-129-5p
- mmu-miR-19b-3p
- mmu-miR-297a-5p
- mmu-miR-3473c
- mmu-miR-223-3p
- mmu-miR-124-3p
- mmu-miR-324-3p
- mmu-miR-337-5p
- mmu-miR-9-5p
- mmu-miR-181a-5p
- mmu-miR-26a-5p
- mmu-miR-7b-5p
- mmu-miR-15a-5p

microRNA set: 9+2 motile cilium (GO:0097729)
